Organism: Homo sapiens
Source: Harmonizome dataset DISEASES Text-mining Gene-Disease Association Evidence Scores
Set type: disease
Association: gene-disease associations from automated text-mining of biomedical literature
Measurement: association by text-mining

Genes (26):
- CRLF1 (cytokine receptor like factor 1)
- NCS1 (neuronal calcium sensor 1)
- HEY2 (hes related family bHLH transcription factor with YRPW motif 2)
- GJB2 (gap junction protein beta 2)
- GREM2 (gremlin 2, DAN family BMP antagonist)
- WIPF2 (WAS/WASL interacting protein family member 2)
- CCL8 (C-C motif chemokine ligand 8)
- EPB41 (erythrocyte membrane protein band 4.1)
- ICAM1 (intercellular adhesion molecule 1)
- SLC26A4 (solute carrier family 26 member 4)
- TES (testin LIM domain protein)
- TRIM37 (tripartite motif containing 37)
- TNFRSF1B (TNF receptor superfamily member 1B)
- CCL13 (C-C motif chemokine ligand 13)
- SELL (selectin L)
- ITGA4 (integrin subunit alpha 4)
- MYD88 (MYD88 innate immune signal transduction adaptor)
- CCR2 (C-C motif chemokine receptor 2)
- BCL6 (BCL6 transcription repressor)
- NF2 (NF2, moesin-ezrin-radixin like (MERLIN) tumor suppressor)
- THBD (thrombomodulin)
- PROS1 (protein S)
- IL1B (interleukin 1 beta)
- FASLG (Fas ligand)
- NOS3 (nitric oxide synthase 3)
- CCL2 (C-C motif chemokine ligand 2)

Gene set: otitis interna
A otitis which involves inflammation of the inner ear. (Human Disease Ontology, DOID_3930)
